12456497-Table4
Homo sapiens, Harmonizome dataset GeneSigDB Published Gene Signatures

Study: PMID:12456497
Link: http://genesigdb.org/genesigdb/signaturedetail.jsp?signatureId=12456497-Table4
Set type: PubMedID
Association: gene-PubMedID associations by PubMedID of publication reporting gene signature
Measurement: association by data aggregation

Genes (81):
ANP32B, CCNI, CD37, CDK11A, CIB1, CSNK2B, DHX9, EEF1A1, EEF1B2, EEF1D, EEF1G, EEF2, EIF3F, EIF4B, HLA-B, HLA-DRA, HNRNPU, KPNA4, PCBP2, PFDN5, RACK1, RNF10, RPL10A, RPL11, RPL12,
RPL13, RPL13A, RPL14, RPL17, RPL18, RPL18A, RPL19, RPL21, RPL23, RPL27, RPL28, RPL29, RPL3, RPL31, RPL32, RPL35, RPL37A, RPL38, RPL4, RPL41, RPL6, RPL7, RPL7A, RPL8, RPL9,
RPLP0, RPLP1, RPS10, RPS11, RPS12, RPS14, RPS15A, RPS16, RPS17, RPS18, RPS19, RPS2, RPS21, RPS23, RPS24, RPS25, RPS27A, RPS28, RPS3, RPS3A, RPS5, RPS6, RPS7, RPS8, RPS9,
RPSA, SLC25A6, SNRPA, SSR2, TLE5, TPT1
